WAY-330383
Homo sapiens, Probes & Drugs

Targets (5):
- ALOX15 (arachidonate 15-lipoxygenase): biochemical pActivity 4.4
- LMNA (lamin A/C): biochemical pActivity 5.05
- RORC (RAR related orphan receptor C): biochemical pActivity 4.7
- HSD17B10 (hydroxysteroid 17-beta dehydrogenase 10): biochemical pActivity 4.4
- ALDH1A1 (aldehyde dehydrogenase 1 family member A1): biochemical pActivity 4.4
